pulmonary edema
Mus musculus, Rat Genome Database disease ontology annotations

A respiratory failure that is characterized by the accumulation of fluid in the lung tissues causing disturbance of the gas exchange that may lead to respiratory failure.

Identifier: DOID:11396
Synonyms: Pulmonary Edemas; Wet Lung; Wet Lungs
Parent terms: is a respiratory failure
Child terms with annotated genes: Paraquat Lung (4); Pulmonary Edema of Mountaineers (7)
Evidence codes: IDA direct assay; IEP expression pattern; IMP mutant phenotype; ISO sequence orthology

Genes annotated directly (31):
- Ada (adenosine deaminase): ISO PMID:20228181
- Adipoq (adiponectin, C1Q and collagen domain containing): ISO from CTD PMID:25945502
- Adora2a (adenosine A2a receptor): IDA PMID:19909990
- Adrb2 (adrenergic receptor, beta 2): ISO PMID:18987456; ISO PMID:20546540
- Agt (angiotensinogen): ISO PMID:21393362
- Alox5 (arachidonate 5-lipoxygenase): ISO PMID:8111595
- Cat (catalase): ISO from CTD PMID:15612528
- Ccl2 (C-C motif chemokine ligand 2): ISO PMID:18555988
- Creld1 (cysteine-rich with EGF-like domains 1): ISO from ClinVar PMID:25741868
- Ghrh (growth hormone releasing hormone): ISO from CTD PMID:22308467
- Hmbs (hydroxymethylbilane synthase): ISO from ClinVar PMID:11013452
- Hspa12b (heat shock protein family A (Hsp70) member 12B): ISO from CTD PMID:38901789
- Il13 (interleukin 13): ISO PMID:15635619
- Il17a (interleukin 17A): ISO from CTD PMID:28600744
- Il18 (interleukin 18): IMP PMID:19394645
- Il1b (interleukin 1 beta): IEP PMID:19875734
- Il33 (interleukin 33): ISO PMID:26437894
- Mapk14 (mitogen-activated protein kinase 14): ISO from CTD PMID:39142713
- Mif (macrophage migration inhibitory factor (glycosylation-inhibiting factor)): IDA PMID:17277045
- Nlrp3 (NLR family, pyrin domain containing 3): ISO from CTD PMID:33012731
- Nos2 (nitric oxide synthase 2, inducible): ISO PMID:14767587; ISO PMID:16256382
- Nos3 (nitric oxide synthase 3, endothelial cell): ISO PMID:14767587; ISO from CTD PMID:16844920
- Parp1 (poly (ADP-ribose) polymerase family, member 1): ISO from CTD PMID:11818323
- Sftpa1 (surfactant associated protein A1): susceptibility, ISO PMID:16162765
- Sgms1 (sphingomyelin synthase 1): ISO PMID:12353928
- Spop (speckle-type BTB/POZ protein): ISO from ClinVar PMID:25741868
- Tacr1 (tachykinin receptor 1): IMP PMID:19633070
- Tgfa (transforming growth factor alpha): ISO from CTD PMID:11919079
- Tlr4 (toll-like receptor 4): IMP PMID:19376887
- Tnf (tumor necrosis factor): ISO from CTD PMID:21188088; ISO PMID:9628235
- Vegfa (vascular endothelial growth factor A): ISO PMID:16793871

Further genes annotated to more specific terms (11):
Smad7, Mfn2, Fis1, Gucy1a1, Hmox1, Ccn4, Skil, Dnm1l, Hspa1b, Hspa1a, Tgfb1
